PMC4174666 F4
Homo sapiens, Enrichr library PFOCR Pathways 2023

Study: PMC4174666
Set type: genes read from a pathway figure of a published paper
Resource: https://pfocr.wikipathways.org/

Genes (14):
CCNC, DNMT1, HAMP, HELZ2, IFIT2, IRF1, IRF2, NAMPT, NMI, PF4, SERPINE2, STAT3, TRIM22, VCAM1
